# autosomal recessive nonsyndromic deafness 108

Organism: Xenopus tropicalis
Source: Alliance of Genome Resources disease annotations
Evidence codes: IEA electronic annotation

An autosomal recessive nonsyndromic deafness that has material basis in homozygous mutation in the ROR1 gene on chromosome 1p31.

Associated genes (1):
- ror1 (receptor tyrosine kinase-like orphan receptor 1): implicated via orthology, IEA based on ROR1 (Hsa)

Identifier: DOID:0080263
Synonyms: autosomal recessive deafness 108; DFNB108; HEARING LOSS, AUTOSOMAL RECESSIVE 108; ROR1-RELATED CONDITION
Parent terms: is a autosomal recessive nonsyndromic deafness
